Organism: Homo sapiens
Source: Harmonizome dataset GO Biological Process Annotations 2015
Set type: biological process

Genes (81):
ARID5B, FOXP2, ALX4, BCL2, MMUT, CCDC47, TBCE, SERPINA7, ITPR1, SCUBE1, AGO2, PYGO2, SCN9A, FGFR2, IGF2R, ATG7, TIPARP, STK36, TGFBR1, MYL2, USP9X, SOD2, GATA3, ALDH5A1, TCF7L2,
DHCR7, TP73, NDN, CHST11, SELENOP, CELA1, NPPC, MAPK8IP3, PPP1R13L, INVS, SLC8A1, TAL2, MECOM, ATF5, PYGO1, PLAGL2, SEMA3C, BMP4, CYP1A2, HEG1, APOB, RC3H2, NR4A2, GABRG2, PRDM1,
MORC3, KCNJ1, LHX1, TET2, BPNT2, SMAD2, ETNK2, MECP2, HELT, CSRNP1, SZT2, MNX1, DICER1, SERP1, TAPT1, GNAQ, RAB3A, GIGYF2, ERCC2, INPPL1, PSEN1, ACO1, SGPL1, PLEKHA1, TMTC3,
SOX6, ACVR2B, IREB2, EMX1, DLK1, SLC18A2

Gene set: post-embryonic development
The process whose specific outcome is the progression of the organism over time, from the completion of embryonic development to the mature structure. See embryonic development. (Gene Ontology, GO_0009791)
Link: http://amigo.geneontology.org/amigo/term/GO:0009791
